negative regulation of RNA polymerase II transcription preinitiation complex assembly (GO:0017055)
Rattus norvegicus, miEAA, GO Annotations indirect mature

microRNAs (1):
- rno-miR-141-3p
